Gene group: Nad(p)h oxidoreductases, heme protein as acceptor (OXRNADHH)
Species: Drosophila melanogaster
Database: FlyBase gene groups
Identifier: FBgg0001005
Parent terms: subgroup of Nad(p)h oxidoreductases (OXRNADH)

Members (4):
CG11257 CG5946 CG7914 Cpr
